Organism: Mus musculus
Source: Mouse Genome Informatics, Mammalian Phenotype annotations of single-gene genotypes

Genes whose perturbation gives this phenotype (25):
- Adra1b (adrenergic receptor, alpha 1b): Adra1b<tm1Cta>/Adra1b<tm1Cta> PMID:11923452
- Ankfn1 (ankyrin-repeat and fibronectin type III domain containing 1): Ankfn1<nmf9>/Ankfn1<nmf9> PMID:26131556
- C1ql3 (C1q-like 3): C1ql3<tm1.2Sud>/C1ql3<tm1.2Sud> PMID:27478018
- Cacna1b (calcium channel, voltage-dependent, N type, alpha 1B subunit): Cacna1b<tm1Hssh>/Cacna1b<tm1Hssh> PMID:15525770
- Camk4 (calcium/calmodulin-dependent protein kinase IV): Camk4<tm1Tch>/Camk4<tm1Tch> PMID:16630062
- Chrna4 (cholinergic receptor, nicotinic, alpha polypeptide 4): Chrna4<tm1.2Tmcg>/Chrna4<tm1.2Tmcg> PMID:21795541; Chrna4<tm1.1Stit>/Chrna4<tm1.1Stit> PMID:20061993
- Cnr1 (cannabinoid receptor 1): Cnr1<tm1Map>/Cnr1<tm1Map> PMID:9888857
- Drd1 (dopamine receptor D1): Drd1<tm2Rpa>/Drd1<tm2Rpa> PMID:16014726
- Drd2 (dopamine receptor D2): Drd2<tm1Ebo>/Drd2<tm1Ebo> PMID:9252189
- Drd3 (dopamine receptor D3): Drd3<tm1Dac>/Drd3<tm1Dac> PMID:15371743
- Fmr1 (fragile X messenger ribonucleoprotein 1): Fmr1<tm1Cgr>/Fmr1<tm1Cgr> PMID:21215802
- Galr1 (galanin receptor 1): Galr1<tm1Tpi>/Galr1<tm1Tpi> PMID:23387435
- Galr2 (galanin receptor 2): Galr2<Gt(OST105469)Lex>/Galr2<Gt(OST105469)Lex> PMID:23387435
- Nacc1 (nucleus accumbens associated 1, BEN and BTB (POZ) domain containing): Nacc1<tm1Jabl>/Nacc1<tm1Jabl> PMID:17945361
- Oprm1 (opioid receptor, mu 1): Oprm1<tm1Jabl>/Oprm1<tm1Jabl> PMID:19528658
- Pdyn (prodynorphin): Pdyn<tm1Ute>/Pdyn<tm1Ute> PMID:12843270; Pdyn<tm1Zim>/Pdyn<tm1Zim> PMID:11717384
- Plat (plasminogen activator, tissue): Plat<tm1Mlg>/Plat<tm1Mlg> PMID:14988509
- Pomc (pro-opiomelanocortin-alpha): Pomc<tm1Low>/Pomc<tm1Low> PMID:17467916
- Ppp1r1b (protein phosphatase 1, regulatory inhibitor subunit 1B): Ppp1r1b<tm1Aaf>/Ppp1r1b<tm1Aaf> PMID:11150351; Ppp1r1b<tm4Pggd>/Ppp1r1b<tm4Pggd> PMID:18496528
- Rgs4 (regulator of G-protein signaling 4): Rgs4<tm1Dgen>/Rgs4<tm1Dgen> PMID:21215802
- Slc18a2 (solute carrier family 18 (vesicular monoamine), member 2): Slc18a2<tm1Uhl>/Slc18a2<+> PMID:9275230; Slc18a2<tm1Mca>/Slc18a2<+> PMID:17307644
- Slc6a3 (solute carrier family 6 (neurotransmitter transporter, dopamine), member 3): Slc6a3<tm1Hhg>/Slc6a3<tm1Hhg> PMID:16754872
- Tacr1 (tachykinin receptor 1): Tacr1<tm1Sph>/Tacr1<tm1Sph> PMID:9748515
- Tamalin (trafficking regulator and scaffold protein tamalin): Tamalin<tm1.1Nak>/Tamalin<tm1.1Nak> PMID:17766434
- Taok2 (TAO kinase 2): Taok2<tm1.2Dkap>/Taok2<tm1.2Dkap> PMID:22883308

Phenotype: impaired conditioned place preference behavior
decrease in the ability of an animal to learn and remember an association between a putative rewarding internal state produced by a xenobiotic or drug with a neutral, unchanging environment
Identifier: MP:0009712
Synonyms: decreased conditioned place preference behavior; impaired conditioned place preference behaviour
Parent terms: is a abnormal conditioned place preference behavior; is a impaired conditioning behavior
